# ependymoma

Organism: Homo sapiens
Source: Harmonizome dataset GeneRIF Biological Term Annotations
Set type: biological term
Association: gene-biological term associations from literature-supported statements describing functions of genes
Measurement: association by literature curation

The presence of an ependymoma of the central nervous system. (Human Phenotype Ontology, HP_0002888)

Genes (15):
- AMH (anti-Mullerian hormone)
- BEX1 (brain expressed X-linked 1)
- CCND1 (cyclin D1)
- ERBB2 (erb-b2 receptor tyrosine kinase 2)
- GFAP (glial fibrillary acidic protein)
- INHBB (inhibin subunit beta B)
- MEN1 (menin 1)
- MTHFR (methylenetetrahydrofolate reductase)
- NES (nestin)
- NF2 (NF2, moesin-ezrin-radixin like (MERLIN) tumor suppressor)
- NUCLEOLIN (nucleolin multifunctional protein)
- OLIG2 (oligodendrocyte transcription factor 2)
- PARK7 (Parkinsonism associated deglycase)
- SOX9 (SRY-box transcription factor 9)
- TERT (telomerase reverse transcriptase)
